Disease: Retroperitoneal Fibrosis
Species: Homo sapiens
Database: Rat Genome Database disease ontology annotations
Description: A slowly progressive condition of unknown etiology, characterized by deposition of fibrous tissue in the retroperitoneal space compressing the ureters, great vessels, bile duct, and other structures. When associated with abdominal aortic aneurysm, it may be called chronic periaortitis or inflammatory perianeurysmal fibrosis.
Identifier: DOID:9005176
Synonyms: chronic periaortitides; Chronic Periaortitis; Idiopathic Retroperitoneal Fibrosis; Inflammatory Perianeurysmal Fibrosis; Ormond's Disease; Ormond Disease
Parent terms: is a Fibrosis
Evidence codes: IEP expression pattern

Genes annotated directly (1):
- CD36 (CD36 molecule (CD36 blood group)): IEP PMID:16014033
